microRNA set: GO0048341 paraxial mesoderm formation
Species: Mus musculus
Database: miEAA, miRWalk GO mature

microRNAs (1):
- mmu-miR-26b-5p
